# Breast HCC-202 PDB:200003 HCC202 R3-1

Organism: Homo sapiens
Source: Enrichr library ProteomicsDB 2020
Set type: proteins with high abundance in a cell line or tissue by mass spectrometry
Resource: https://www.proteomicsdb.org/

Genes (368):
BSPRY IFT27 ACP2 ERAL1 TMEM120B MAL2 LSS GFUS NT5C2 GMPPB TRPS1 CYB5R1 PRDX5 BAP1 EPB41L5 TRIM3 TRERF1 GCSH KIF14 FAR1 TRIM59 PCYOX1 DGKE ASL ETFA
PGS1 TSPAN15 EPHB4 MRPL13 ADSS1 FPGT PRDM2 COX5A ZBTB2 SLC35A2 LRRC1 COG1 HUWE1 BLVRA FBXL18 RNF167 DNAH10 IGSF3 IDH2 ARFGEF3 SAR1B AP4S1 BCAP31 GRHL2 MUC1
CRAT FCER1G TPRN ALDOC SPR ABCG1 SDC1 GPRC5C SDSL FAM8A1 PPDPF MAPK15 TFAP2A CSPP1 SENP6 TMT1A UBL4A GLO1 APMAP ESPN TSR2 PPM1D GNB2 DUSP23 GDI1
FAAP100 MYO19 XPNPEP3 MED19 LARP6 ROS1 PFKFB2 FBXO3 COMT DHRS7B HSPB1 S100A1 PRSS23 EFHD1 AP1B1 FBP1 HSP90AA4P SLC25A36 DCXR HSP90AA5P DNAJC1 MANSC1 TIMM22 RPTOR ELAPOR1
TATDN1 LYSMD1 ADAT1 CDH1 USP7 GAA SGSM3 UBA1 WDR35 STUB1 CDO1 CDR2L GMPR2 DCTPP1 URGCP DDAH2 MOCS3 TMEM120A KIAA1191 DDR1 PSMB1 HADHB CPS1 XIRP2 SPATA20
BCAS1 AHDC1 SPTBN2 ODR4 REST TPCN1 ABCD1 ISOC1 KRT80 SREBF2 D2HGDH TMEM50A PLEKHA6 ERI3 VPS37C RPL11 ACSS3 GLUL PIGX CRABP2 CANT1 AKTIP ANKRD40 MARF1 ZNF629
PIBF1 LATS1 PPP3R1 POMGNT1 PLXNA2 FUNDC1 SLC67A1 OBSL1 EPN3 HID1 DAB2IP FER1L4 PEX13 KRT18 TUBGCP3 RGL2 DPCD THEM6 DNASE2 MT-CO2 UBE2M GTF2IRD1 CSE1L TSPYL2 DGKH
NDEL1 ZNF385A TSR3 CHD6 PRMT3 GGPS1 RPS6 USP40 TNRC18 TNRC6C CALML5 NIPSNAP1 REEP5 DIP2A CORO1B DYNLL2 FAAH PHLDA3 ABCC3 YWHAQ GPD1L CBFA2T2 ACOT1 CAMLG PHF12
SSBP1 STARD3 CAPNS1 PDE4DIP PICK1 KRT19 PHF21A SEPHS2 IQGAP3 CLK3 ECH1 POLI KDM5C TM9SF1 NOL10 RNH1 ETFDH STARD13 IGFBP5 GRB7 GNA12 SBF2 FAAH2 CISD3 DHRS13
EXD2 FBXO11 MRPS7 ZKSCAN1 DHRS4 ALDH6A1 HIP1R ACSF2 PSMD5 KDM6A ACP6 RNF13 CDIPT GDPD1 MRPL45 NCOA6 OSBPL5 AP3S2 CEP112 KRT4 PAFAH2 DNAJC19 ALDH4A1 TUFT1 YIPF3
NHERF1 IQSEC2 BCOR DHCR24 FBP2 STIP1 PPOX FTH1 HSD17B2 SLC5A6 PTGR2 RHOC FASN ERBB2 SCRN1 ARF1 BARD1 NAXE ACOX3 SYTL2 HSD17B10 ZDHHC13 TTC21B BKGD ATP9A
ARHGAP39 LLGL2 SUSD2 CEP41 AGAP2 ATP6AP1 TUFM TBX3 FAM120C CPD TM7SF2 RPP30 MRPL18 BAZ2B NINJ1 ERGIC1 SYNE1 LRRC57 DHX35 ABHD11 SNX14 KMO ZNRF2 ABCC5 SERPINF2
POSTN KRT7 SSH3 REEP6 LYST KIAA1217 NFIB ACOX1 G6PD EPC1 PIP4K2C SPINT2 SYNJ1 C2orf72 TSTD1 HCFC2 GGCT CLDN3 BZW2 VAMP8 SH3BP5 RIC1 TAOK2 ATP5F1D NSMCE2
AP2A2 ITGB8 GSTM3 CDK16 MMUT SELENOT SIK2 ERMP1 CDK5 THOC6 HADHA MB PRSS3 IPO4 GNS EEF1D HMGB3 SELENBP1 PSMB6 EPHX1 MAPK3 MOB1A SLC25A13 GGT7 EXOC5
CPNE3 EVI5 ARFIP2 SYNGR2 PPCS PHF8 SNX27 TIFA DPM1 ARPC1A LSM5 ITFG1 CASZ1 WRAP73 TMEM65 RAB29 CNPY4 MIEN1
